Organism: Homo sapiens
Source: miEAA, miRTarBase mature

microRNAs (25):
hsa-miR-5089-5p hsa-miR-26b-5p hsa-miR-8485 hsa-miR-1207-3p hsa-miR-186-3p hsa-miR-26a-5p hsa-miR-150-5p hsa-miR-216b-3p hsa-miR-6829-3p hsa-miR-619-5p hsa-miR-6747-3p hsa-miR-6887-3p hsa-miR-4465 hsa-miR-6836-3p hsa-miR-603 hsa-miR-6513-3p hsa-miR-5001-3p hsa-miR-1297 hsa-miR-6778-3p hsa-miR-665 hsa-miR-4477a hsa-miR-6506-5p hsa-miR-16-5p hsa-miR-6791-3p hsa-miR-8062

microRNA set: SLFN13
